Phenotype: abnormal goblet cell morphology
Species: Xenopus laevis
Database: Xenbase phenotype annotations
Description: Any unspecified morphological anomaly of the goblet cell, such as, for example, abnormal shape or colour.
Identifier: XPO:0102646
Synonyms: abnormal morphology of goblet cell

Genes whose perturbation gives this phenotype (2):
- ptbp1.L (polypyrimidine tract binding protein 1 L homeolog): morpholino injection PMID:26546114
- ptbp1.S (polypyrimidine tract binding protein 1 S homeolog): morpholino injection PMID:26546114
